# transporter inhibitor activity

Organism: Macaca mulatta
Source: Gene Ontology annotations
Aspect: molecular function
Evidence codes: IEA electronic annotation

Binds to and stops, prevents, or reduces the activity of a transporter.

Genes annotated directly (2):
- CALM3 (calmodulin 3): enables, IEA
- PCSK9 (proprotein convertase subtilisin/kexin type 9): enables, IEA

Further genes annotated to more specific terms (30):
A0A5F8AHW3, BCL2, CFTR, COMMD1, FKBP1B, GSTM4, HAMP, ITPR1, LAMP1, LAMP2, LOC100425888, MCUB, MICU1, NEDD4, NEDD4L, PACSIN3, PHPT1, SCN1B, SCN3B, SLC30A1, STOM, STOML1, STOML3, STX1A, WNK1,
WNK2, WNK3, WNK4, WWP2, YWHAE

Identifier: GO:0141110
Parent terms: is a molecular function inhibitor activity; is a transporter regulator activity
Child terms with annotated genes: channel inhibitor activity (30); iron ion transmembrane transporter inhibitor activity (1)
